ZNF530 (zinc finger protein 530)
Homo sapiens, ChEA3 tissue library, circulatory

Content: genes co-expressed with the factor in samples of this tissue

Co-expressed genes (300):
POLR3F, NUP35, ZNF215, ZNF669, RPL21P110, RAD51C, TADA1, RPL23AP28, TSPAN1, ZFP37, RP11-864G5.1, XAGE5, RP11-220D10.1, NELL1, RP11-62J1.3, FAM86JP, USP9YP4, RPS20P35, ATPSCKMT, C16orf82, RAB41, HYAL4, DNAAF6, RP11-384C12.1, RP11-318A15.7,
SEPTIN7P8, CLDN22, AC096664.1, RP11-448N11.2, ZNF695, RP1-309K20.6, RHOQP2, PHAF1, RIBC2, AKAP17BP, GNG5B, RAD54B, STMN1P1, RPL12P14, SYCP2L, ERICH6, AC105402.2, TMPRSS12, RP11-201K10.3, CALM2P3, RP11-883G10.1, RP11-546B8.5, FDXACB1, CLCN3P1, RPL12P21,
DUTP1, RP11-477G18.2, RPL12P37, AC108039.1, RP11-142C4.4, RPL21P71, ATP5MGP3, SDAD1P2, RPL23AP15, LRRC37A11P, EEF1E1P1, SNRPCP3, RP11-84C10.1, BEX5, PON1, C4orf50, NANOGNB, RP11-665C16.1, RP3-406A7.3, RPSAP5, ST13P12, RP11-697N18.2, RP13-926M18.1, CTD-3145H4.1, RPF2P1,
TMPRSS15, AGBL1, C14orf39, RPL26P37, KLF17, TPT1P14, AC092573.2, FDPSP3, RP11-321L2.3, SLC25A5P4, RPL36P16, XXBAC-BPGBPG24O18.1, RP11-812E19.5, RP11-573G6.2, RP11-359P18.1, RP11-486M3.2, AC011998.2, ARL2BPP6, SEPTIN14P24, NPM1P28, CTC-523E23.10, ABCD1P2, CTB-1144G6.5, RP11-170L3.7, SEPTIN14P1,
RP13-228J13.5, RP11-83M16.3, OR11K2P, SDAD1P3, OR4F4, SPAG11A, RP11-429P7.1, MMP13, OR4F5, HMGN2P19, TCERG1L, AC002056.3, TUBAP4, KRT18P7, DSG4, AP000275.64, SORCS3, GLULP6, RPL23AP29, RP11-552J9.9, MED28P8, IGHV3-16, RBISP1, THAP12P5, OR7A5,
AP000593.5, DNAJA1P1, DENND10P1, COX6A1P3, NLRP13, OR5AZ1P, ATP8A2P3, RP11-744K17.8, RP11-1021N1.1, MDGA2, OR4F17, HMGB1P42, MTND2P31, ATP6V0E1P2, MED15P7, RP3-455H14.1, HMGB1P26, SUMO2P20, CH17-39B16.1, RPL23AP85, RBMS2P1, RNASEH1P2, OXT, GPX6, RP11-760D2.13,
RPL7P45, AD000091.3, RP11-156F23.2, RP11-77G22.2, TXNP5, HMGB1P48, ST13P21, CACNG2, PKD1L3, CELA3A, AC073465.1, RP11-42O15.2, AP1B1P1, RPS7P13, DUX4L37, HMGN2P6, FABP7, RP11-90E9.1, C12orf56, TBC1D26, USP8P1, RPS3AP39, RPL21P67, SEPTIN7P4, PAICSP3,
TRIM60P14, RP11-213G2.5, RPS3AP32, RP11-444E17.6, RP11-56B16.2, UBE2NP1, ZP2, RPL5P33, HROB, TXNP4, ERHP1, RP11-651P23.2, HNRNPA1P73, SNRPD1, RP11-1084J3.1, HNRNPDLP2, ACSBG2, MYT1, CTD-2017C7.3, SYT10, NECTIN4, OSTCP6, PSMD8P1, SEPTIN7P5, SPCS2P3,
RP11-669B18.1, PPIAP19, RP11-1018J11.1, NDUFAF4P2, EEF1B2P6, RP11-681N23.1, AC009263.2, MAGOH3P, CTD-2666L21.1, RP11-809H16.3, GLRXP3, RP11-1072C15.1, NPM1P45, DCAF13P1, GRM5, EIF4EP5, PRSS55, RP11-407P15.1, RP11-278C7.1, CTD-2158P22.4, SEPTIN7P1, RPL7P56, RP11-144O23.8, CTD-3105H18.18, LILRP1,
RP11-1166P10.6, HAUS1P2, RP11-456J20.1, CTC-454I21.3, RP11-400K9.2, RPL23AP61, KRT18P37, PHKA1P1, TPTE2, KB-1205A7.1, CYP51A1P1, RP11-820K3.2, RP11-123M21.2, CTC-512J14.5, SLC25A5P8, WSCD2, SLC25A17, SYF2P2, RP5-837M10.1, RPL9P30, BNIP3P17, RP11-382N13.3, GAPDHP31, RP11-136I13.1, SNX6P1,
DBIL5P, KIF4B, HSP90AB6P, RP11-500M8.6, RPL13AP23, RP11-29O13.1, ACTG1P20, RPLP0P7, RPS26P6, ZNF876P, CTD-3131K8.1, EEF1GP4, RPL21P111, RP11-254G11.1, OSTCP2, SLC6A2, TPTE, SLC6A12, SLC25A5P5, RP11-449L13.2, RP11-51L5.3, PRMT8, RP11-477G18.1, RPL21P106, RPS12P28,
BCAP31P1, RPL26P30, RPL12P4, SSC4D, TUBBP5, POU5F1P5, RP11-175P13.3, ATP5MGP4, RP11-152C15.1, H2AZP3, VPS26AP1, RPL18AP7, NDE1P2, GLRA2, PA2G4P1, CWF19L1, RPL13AP17, RP3-522P13.1, AP000866.1, LRRC37A5P, ZNF98, RP11-766H1.1, SLC12A3, RP11-163G10.2, RP11-1396O13.2
